Organism: Homo sapiens
Source: ChEA3 tissue library, lung
Content: genes co-expressed with the factor in samples of this tissue

Co-expressed genes (300):
MTA1, SCRIB, ZNF768, LARP1, RAC3, RABL6, RAI1, SPINDOC, SSRP1, RCC2, UBQLN4, ZNF598, ZNF512B, HNRNPL, FBXL19, TRAF7, NSD2, ATXN2L, RECQL4, GANAB, PYCR1, REPIN1, PPP1R26, NELFB, CENPB,
STRN4, UBE2O, DVL1, GIT1, CIZ1, PCNX3, ATXN7L3, GCN1, EEF1G, SAPCD2, PLCB3, LRP5, LSM14B, SREBF2, AHCY, NUP188, ENTR1, PRPF19, ESRRA, FASN, SHMT2, SBF1, BLTP2, HNRNPUL1, TSSK5P,
MAZ, CNOT3, SPTBN2, CHD4, CPSF1, HIRA, LMNB2, CCAR2, CIC, CAPN15, SNRNP200, MTA2, SCAF1, SLC7A1, AGAP1, PRRC2B, SMARCD1, BOP1, RBM10, CEP131, LAMA5, PRMT5, INTS1, CBX2, CAMSAP1,
ZNF205, PRRC2A, ZNF609, SREBF1, ASPNAT, RNF40, SEC16A, P4HB, MEN1, RPLP0, HNRNPUL2-BSCL2, ZFP41, HCFC1, XPO7, ENTPD6, PATL1, MCM2, ZMYND19, DYNC2I2, CANT1, MCM4, CUEDC1, EIF4G1, BAG6, FOXRED2,
SENP3, LRRC45, RGP1, AP3D1, SAMD4B, SOX12, TAF4, MEGF8, ZBTB12, PRR12, FAAP100, TRAF4, POLD1, HDGF, QSOX2, PPP5C, UBE2Q1, ARHGAP35, CHAF1A, YTHDF1, TIMELESS, DDX54, NONO, PHKA1, AXIN1,
AARS1, KHSRP, ARHGAP39, YWHAG, NR2F6, TRIM28, ZFP91, BCL9, TCF3, ATAD3A, JPT2, RPL7A, KHDRBS1, OCRL, PSAT1, EEF2, ACTG1, BCL9L, HYOU1, BCAN, PRC1, GOLM1, PELP1, FGFRL1, PPP1R16A,
PPM1G, CBX8, SLC25A10, FEN1, NOP9, SPAG5, KDM5C, MTOR, CDK16, EEF1A2, GSK3A, ATP2A2, LMNB1, SACK1H, TFDP1, SLC2A4RG, ADGRA3, ITGA3, CEP170B, U2AF2, CACNA1H, FBXO41, DUS1L, ALYREF, RAD23B,
ADGRL1, FOXM1, PAQR4, TET3, AGRN, WDR45B, ANKRD13B, CDCA5, SF3B2, MDC1, MGAT4B, PATZ1, DAGLA, RPL23AP42, WDR5, NACC1, FBRSL1, DLG5, KMT5A, IRAK1, LONP1, MAFG, VAV2, MTMR4, TBC1D16,
FAM168B, KLC2, FANCI, ZNF865, CPSF7, YBX1, UBAP2L, TCF20, PTPA, IPO9, RHBDL1, IARS1, RP13-685P2.7, PFN2, ANKS6, LOC102724560, SLC16A3, FTSJ3, NEURL4, MAST2, KMT2B, SLC37A4, ZBTB7B, GPRIN1, ACIN1,
RPS17, TBC1D14, TMEM94, SHB, E2F1, RPL4, RBM15B, AP2B1, BAZ1B, NUP210, CDC25B, XPOT, MCM7, LMTK3, NIBAN2, RPL8, DHX40, ZNF629, PCGF2, SETD1A, LRRC59, JADE3, USP32, STK35, HSF1,
PAICS, KPNB1, GTF3C4, CNOT1, SMARCD2, CAD, FAM168A, USP22, ECI1, RCCD1, TARS1, FAM120A, ANAPC2, SMG7, CCT7, MTSS2, SUPT16H, CDC42BPB, PKM, DHFR, TTLL12, SQLE, DHX33, ZNF787, SMPD4,
GALNT7, INF2, GPR107, XPO5, SYMPK, SMC1A, EP400, TRRAP, TLK2, POFUT1, ZMYM3, PCDHB17P, ANP32A, SLC4A2, TNFRSF10B, PKP4, HUWE1, BUB1B, ERF, PPP1R14B, IPO5, ADAM15, BAIAP2L1, MAGEA2, TKT

Transcription factor: FOXK2 (forkhead box K2)
